Organism: Mus musculus
Source: Enrichr library GeneSigDB
Set type: gene signatures transcribed from tables of published papers
Resource: https://pubmed.ncbi.nlm.nih.gov/22110038/

Genes (42):
Fech, Orm3, Entrep3, Angptl4, Fgf8, Mylk2, Ptp4a3, Bpgm, Mag, Bcor, 1810058N15Rik, Slc25a37, Agr2, Nxph4, Mkrn1, Fam220a, Rec114, Hbb-y, Dus1l, Nppa, Slc22a12, Hbb-b2, Tsc22d3, Fibp, Or4c12b,
Spata31g1, Tmc6, Kcna7, Mb, Snca, Alas2, Or2n1e, Fgf13, Eya4, Slc4a1, Slc22a8, Rsad2, Adat1, Col14a1, Adora2a, Hbq1a, Sprn

Gene set: 20035825-TableS2a
Study: PMID:20035825
